GO term: Ragulator complex
Species: Candida albicans SC5314
Database: Gene Ontology annotations
Description: A vacuolar membrane-anchored guanine nucleotide exchange factor (GEF) complex for the Rag GTPases (Gtr1-Gtr2 GTPase complex GO:1990131) in TORC1 signaling pathway. In human, Ragulator is comprised of the membrane anchor subunit LAMTOR1 (Meh1p in S. cerevisiae, Lam1 in S. pombe), a GEF subunit LAMTOR2 ( Slm4 in S. cerevisiae , Lam2 in S. pombe ) , LAMTOR3 (no S. cerevisiae ortholog identified, Lam3 in S. pombe) , LAMTOR4 (no S. cerevisiae ortholog identified, Lam4 in S. pombe), and LAMTOR5 (no S. cerevisiae or S. pombe ortholog identified).
Identifier: GO:0071986
Synonyms: MAPKSP1/ROBLD3/C11orf59 complex; Rag GEF
Parent terms: is a guanyl-nucleotide exchange factor complex; is a membrane protein complex; part of vacuolar membrane
Aspect: cellular component
Evidence codes: IEA electronic annotation

Genes annotated directly (2):
- CAALFM_C200870WA (uncharacterized protein): part of, IEA
- CAALFM_C701930CA (uncharacterized protein): part of, IEA
